Organism: Homo sapiens
Source: Gene Ontology annotations
Aspect: molecular function
Evidence codes: IDA direct assay; IEA electronic annotation; ISS sequence or structural similarity

Genes annotated directly (3):
- EP300 (EP300 lysine acetyltransferase): enables, IDA PMID:17267393; IDA PMID:29775581; ISS; IEA
- KAT2A (lysine acetyltransferase 2A): enables, IEA
- KAT5 (lysine acetyltransferase 5): enables, IDA PMID:29192674

GO term: peptide butyryltransferase activity
Catalysis of the reaction: butyryl-CoA + lysine in peptide = CoA + N-butyryl-lysine-peptide.
Identifier: GO:0140065
Parent terms: is a acyltransferase activity, transferring groups other than amino-acyl groups
Child terms with annotated genes: histone butyryltransferase activity (1)
